# AG 112

Organism: Homo sapiens
Source: DGIdb

Targets (4):
- MAPK1 (mitogen-activated protein kinase 1): DTC
- EGFR (epidermal growth factor receptor): inhibitor; GuideToPharmacology
- ALDH1A1 (aldehyde dehydrogenase 1 family member A1): DTC
- CYP1A2 (cytochrome P450 family 1 subfamily A member 2): DTC
